Organism: Homo sapiens
Source: Human Phenotype Ontology gene annotations

Genes with this phenotype in their diseases (7):
- COL2A1 (collagen type II alpha 1 chain): Kniest dysplasia (ORPHA:485, very rare); Spondyloepiphyseal dysplasia congenita (ORPHA:94068, occasional); Spondyloepimetaphyseal dysplasia congenita, Strudwick type (ORPHA:93346, occasional)
- EMC1 (ER membrane protein complex subunit 1): cerebellar atrophy, visual impairment, and psychomotor retardation; (OMIM:616875); Global developmental delay-visual anomalies-progressive cerebellar atrophy-truncal hypotonia syndrome (ORPHA:480898, occasional)
- FLNB (filamin B): Atelosteogenesis type III (ORPHA:56305, occasional); Larsen syndrome (ORPHA:503, occasional)
- HK1 (hexokinase 1): neurodevelopmental disorder with visual defects and brain anomalies (OMIM:618547, 2/7)
- KIF22 (kinesin family member 22): Spondyloepimetaphyseal dysplasia with joint laxity, leptodactylic type (ORPHA:93360, frequent); spondyloepimetaphyseal dysplasia with multiple dislocations (OMIM:603546, 5/8)
- TONSL (tonsoku like, DNA repair protein): spondyloepimetaphyseal dysplasia, sponastrime type (OMIM:271510)
- TRRAP (transformation/transcription domain associated protein): developmental delay with or without dysmorphic facies and autism (OMIM:618454, 3/24)

Phenotype: Laryngotracheomalacia
Identifier: HP:0008755
Parent terms: is a Tracheomalacia
